Organism: Rattus norvegicus
Source: miEAA, miRWalk GO mature

microRNAs (6):
- rno-miR-1-3p
- rno-miR-146a-5p
- rno-miR-206-3p
- rno-miR-29a-3p
- rno-miR-31a-5p
- rno-miR-34a-5p

microRNA set: GO0048663 neuron fate commitment
